Organism: Homo sapiens
Source: Harmonizome dataset DisGeNET Gene-Disease Associations
Set type: disease
Association: gene-disease associations curated from genetic association studies
Measurement: genetic association by data aggregation from genome-wide association and other genetic association studies

Genes (17):
ACE, ALB, APEX1, CHAF1A, CHAF1B, CHN1, CNOT7, CNOT8, CSF2, CXCL8, IL6, LAMC2, LRG1, MOG, MRC1, NR4A3, TPI1

Gene list: Aseptic Meningitis
Link: https://www.disgenet.org/browser/0/1/0/C0025290
